Primary Pigmented Nodular Adrenal Dysplasia
Homo sapiens, Harmonizome dataset DisGeNET Gene-Disease Associations

Link: https://www.disgenet.org/browser/0/1/0/C4331029
Set type: disease
Association: gene-disease associations curated from genetic association studies
Measurement: genetic association by data aggregation from genome-wide association and other genetic association studies

Genes (30):
- MFAP1 (microfibril associated protein 1)
- ACKR3 (atypical chemokine receptor 3)
- PDE11A (phosphodiesterase 11A)
- HSD17B13 (hydroxysteroid 17-beta dehydrogenase 13)
- HSD17B1 (hydroxysteroid 17-beta dehydrogenase 1)
- IGFBP2 (insulin like growth factor binding protein 2)
- IGF2 (insulin like growth factor 2)
- DHRS11 (dehydrogenase/reductase 11)
- POMC (proopiomelanocortin)
- MTOR (mechanistic target of rapamycin kinase)
- HSD17B7 (hydroxysteroid 17-beta dehydrogenase 7)
- EDNRA (endothelin receptor type A)
- LHCGR (luteinizing hormone/choriogonadotropin receptor)
- SSTR4 (somatostatin receptor 4)
- GPR42 (G protein-coupled receptor 42)
- APRT (adenine phosphoribosyltransferase)
- ADRA1A (adrenoceptor alpha 1A)
- CTNNB1 (catenin beta 1)
- CCN5 (cellular communication network factor 5)
- CAMP (cathelicidin antimicrobial peptide)
- CXCR6 (C-X-C motif chemokine receptor 6)
- ADRA2B (adrenoceptor alpha 2B)
- PRKAR1A (protein kinase cAMP-dependent type I regulatory subunit alpha)
- STAR (steroidogenic acute regulatory protein)
- PDE8B (phosphodiesterase 8B)
- PRKAR1B (protein kinase cAMP-dependent type I regulatory subunit beta)
- BLM (BLM RecQ like helicase)
- LPAR2 (lysophosphatidic acid receptor 2)
- TPH2 (tryptophan hydroxylase 2)
- BRS3 (bombesin receptor subtype 3)
